Organism: Caenorhabditis elegans
Source: Gene Ontology annotations
Aspect: biological process
Evidence codes: IBA biological aspect of ancestor; IDA direct assay

Genes annotated directly (3):
- brc-2 (DNA repair protein brc-2): involved in, IDA PMID:16843491
- rad-51 (DNA repair protein RAD51 homolog): involved in, IBA
- rfs-1 (RAD51-like protein 1): involved in, IBA

GO term: DNA strand invasion
The process in which the nucleoprotein complex (composed of the broken single-strand DNA and the recombinase) searches and identifies a region of homology in intact duplex DNA. The broken single-strand DNA displaces the like strand and forms Watson-Crick base pairs with its complement, forming a duplex in which each strand is from one of the two recombining DNA molecules.
Identifier: GO:0042148
Synonyms: Rad51-mediated strand invasion; strand invasion
Parent terms: is a DNA metabolic process; part of DNA recombination
